Gene set: TG(16:0/20:2n6/20:4(5Z,8Z,11Z,14Z))
Species: Homo sapiens
Database: Harmonizome dataset HMDB Metabolites of Enzymes
Link: http://www.hmdb.ca/metabolites/HMDB44322
Set type: metabolite
Association: protein-metabolite associations by manual literature curation
Measurement: association by literature curation

Genes (34):
- APOA1 (apolipoprotein A1)
- APOA4 (apolipoprotein A4)
- APOA5 (apolipoprotein A5)
- APOB (apolipoprotein B)
- APOC3 (apolipoprotein C3)
- APOE (apolipoprotein E)
- CD36 (CD36 molecule (CD36 blood group))
- CEL (carboxyl ester lipase)
- CES1 (carboxylesterase 1)
- CETP (cholesteryl ester transfer protein)
- CPT1A (carnitine palmitoyltransferase 1A)
- CPT1B (carnitine palmitoyltransferase 1B)
- CPT2 (carnitine palmitoyltransferase 2)
- DGAT1 (diacylglycerol O-acyltransferase 1)
- DGAT2 (diacylglycerol O-acyltransferase 2)
- LIPA (lipase A, lysosomal acid type)
- LIPC (lipase C, hepatic type)
- LIPE (lipase E, hormone sensitive type)
- LIPF (lipase F, gastric type)
- LIPG (lipase G, endothelial type)
- LPL (lipoprotein lipase)
- MGLL (monoglyceride lipase)
- MOGAT1 (monoacylglycerol O-acyltransferase 1)
- MOGAT2 (monoacylglycerol O-acyltransferase 2)
- MOGAT3 (monoacylglycerol O-acyltransferase 3)
- MTTP (microsomal triglyceride transfer protein)
- P4HB (prolyl 4-hydroxylase subunit beta)
- PLB1 (phospholipase B1)
- PNLIP (pancreatic lipase)
- PNLIPRP1 (pancreatic lipase related protein 1)
- PNLIPRP2 (pancreatic lipase related protein 2 (gene/pseudogene))
- PNPLA3 (patatin like domain 3, 1-acylglycerol-3-phosphate O-acyltransferase)
- PNPLA4 (patatin like domain 4, phospholipase and triacylglycerol lipase)
- SLC27A1 (solute carrier family 27 member 1)
